neurotransmitter secretion
Xenopus tropicalis, Gene Ontology annotations

The regulated release of neurotransmitter from the presynapse into the synaptic cleft via calcium-regulated exocytosis during synaptic transmission.

Identifier: GO:0007269
Synonyms: neurotransmitter release; neurotransmitter secretory pathway
Parent terms: is a neurotransmitter transport; is a establishment of localization in cell; is a signal release from synapse; part of chemical synaptic transmission
Child terms with annotated genes: synaptic vesicle exocytosis (42)
Aspect: biological process
Evidence codes: IBA biological aspect of ancestor; IEA electronic annotation

Genes annotated directly (3):
- lin7a (lin-7 homolog A): acts upstream of or within, IEA | involved in, IBA
- pdzd11 (PDZ domain containing 11): involved in, IBA
- lin7b (lin-7 homolog B): acts upstream of or within, IEA | involved in, IBA

Genes annotated directly: acts upstream of or within, IEA (4):
- lin7c (lin-7 homolog C)
- syn1 (synapsin I)
- syn2 (synapsin II)
- syn3 (synapsin III)

Further genes annotated to more specific terms (42):
cadps cadps2 cplx1 cplx2 cplx4 doc2a doc2b lman1l LOC100491227 LOC100496796 LOC100497338 otof prrt2 rims1 rims2 rims3 rph3a rph3al snap23 snap25 snap29 snapin snca stx1b stx2
stxbp1 stxbp2 stxbp3 sv2a syt1 syt11 syt13 syt2 syt4 syt5 syt7 syt8 unc13a unc13b unc13c XB5845204 znf385b
